# BHT-101

Organism: Homo sapiens
Source: Harmonizome dataset COSMIC Cell Line Gene CNV Profiles
Set type: cell line
Association: gene-cell line associations by copy number variation of gene across cell lines
Measurement: copy number variation by microarray

High copy number (206):
ZSWIM6, XKR4, CHCHD7, PENK, RB1CC1, ATP6V1H, NPBWR1, ALKAL1, TGS1, SBF1P1, TMEM68, SDR16C5, LOC401463, PLAG1, MRPL15, CRH, RPS20, TRIM55, LINC00251, LYPLA1, OPRK1, RP1, TCEA1, MTFR1, CYP7B1,
ARMC1, SNORD54, RGS20, MOS, DNAJC5B, LYN, SOX17, BHLHE22, PDE7A, CA8, CSPP1, VXN, MIR124-2, ARFGEF1, YTHDF3, MCMDC2, PREX2, VCPIP1, TCF24, PPP1R42, SNORD87, PTTG3P, RAB2A, C8orf44-SGK3, ADHFE1,
C8orf44, SGK3, MYBL1, SNHG6, RRS1, LINC00293, COPS5, MCM4, PRKDC, NKAIN3, LOC286189, CEBPD, LOC100287846, GGH, LOC100505718, TTPA, C8orf34, PRDM14, LOC100130298, SLCO5A1, CLVS1, SULF1, LY96, ASPH, TRAM1,
UBE2W, MIR4470, XKR9, TMEM70, LACTB2, ELOC, LOC286190, NCOA2, LOC392232, SBSPON, PTDSS1, TERF1, RDH10, LOC100500773, MSC, PI15, RPL7, EYA1, UQCRB, GDF6, STAU2-AS1, STAU2, TRPA1, MIR5681A, MIR5681B,
JPH1, ZFHX4-AS1, ZFHX4, KCNB2, HNF4G, MIR2052, GDAP1, PEX2, CFAP418, LOC100130301, FLJ39080, CHMP4C, SLC10A5, SNX16, PKIA, ZC2HC1A, IMPA1, IL7, ZFAND1, LOC101241902, MRPS28, FABP9, PMP2, FABP5, FABP4,
STMN2, HEY1, FABP12, MIR5708, PAG1, TPD52, ZBTB10, ZNF704, ZFPM2, ABRA, OXR1, SACK1A, DERL1, ZHX2, SACK1A-AS1, MIR4663, C8orf76, DEPTOR, KLHL38, RNF139, HAS2-AS1, FBXO32, TYW2, MTBP, HAS2,
NTAQ1, ZHX1, ATAD2, SNTB1, TMEM65, NDUFB9, MTSS1, TATDN1, ANXA13, FER1L6-AS1, COL14A1, FAM91A1, MRPL13, ZNF572, SQLE, WASHC5, FER1L6, NSMCE2, TRIB1, LINC00861, LRATD2, GSE1, LOC100507651, BPNT2, LOC286177,
PCMTD1, ST18, LINC00588, PXDNL, AUTS2, CPA6, NSMAF, UBE2V2, CLXN, SDCBP, FAM110B, TOX, PCAT1, UBXN2B, CYP7A1, SNTG1, PPDPFL, CHD7, SNAI2, MIR1206, CRISPLD1, LOC100132891, MIR1208, MIR1205, MIR1207,
SNORA51, LINC02912, CCAT1, POU5F1B, MIR1204, PVT1

Low copy number (6):
MIR4789 RHD NAALADL2 MACROD2 MACROD2-AS1 CNTNAP3B
